Gene set: TG(20:0/20:3n6/20:4(5Z,8Z,11Z,14Z))
Species: Homo sapiens
Database: Harmonizome dataset HMDB Metabolites of Enzymes
Link: http://www.hmdb.ca/metabolites/HMDB45960
Set type: metabolite
Association: protein-metabolite associations by manual literature curation
Measurement: association by literature curation

Genes (34):
- APOA1 (apolipoprotein A1)
- APOA4 (apolipoprotein A4)
- APOA5 (apolipoprotein A5)
- APOB (apolipoprotein B)
- APOC3 (apolipoprotein C3)
- APOE (apolipoprotein E)
- CD36 (CD36 molecule (CD36 blood group))
- CEL (carboxyl ester lipase)
- CES1 (carboxylesterase 1)
- CETP (cholesteryl ester transfer protein)
- CPT1A (carnitine palmitoyltransferase 1A)
- CPT1B (carnitine palmitoyltransferase 1B)
- CPT2 (carnitine palmitoyltransferase 2)
- DGAT1 (diacylglycerol O-acyltransferase 1)
- DGAT2 (diacylglycerol O-acyltransferase 2)
- LIPA (lipase A, lysosomal acid type)
- LIPC (lipase C, hepatic type)
- LIPE (lipase E, hormone sensitive type)
- LIPF (lipase F, gastric type)
- LIPG (lipase G, endothelial type)
- LPL (lipoprotein lipase)
- MGLL (monoglyceride lipase)
- MOGAT1 (monoacylglycerol O-acyltransferase 1)
- MOGAT2 (monoacylglycerol O-acyltransferase 2)
- MOGAT3 (monoacylglycerol O-acyltransferase 3)
- MTTP (microsomal triglyceride transfer protein)
- P4HB (prolyl 4-hydroxylase subunit beta)
- PLB1 (phospholipase B1)
- PNLIP (pancreatic lipase)
- PNLIPRP1 (pancreatic lipase related protein 1)
- PNLIPRP2 (pancreatic lipase related protein 2 (gene/pseudogene))
- PNPLA3 (patatin like domain 3, 1-acylglycerol-3-phosphate O-acyltransferase)
- PNPLA4 (patatin like domain 4, phospholipase and triacylglycerol lipase)
- SLC27A1 (solute carrier family 27 member 1)
